# Ataxia-telangiectasia

Organism: Homo sapiens
Source: Orphanet rare diseases and associated genes

A rare autosomal recessive cerebellar ataxia due to a DNA repair defect characterized by progressive neurological impairment with cerebellar syndrome, oculocutaneous telangiectasia, defects in B and T cell-mediated immunity, and increased susceptibility to malignancies (mainly lymphoid neoplasms). High sensitivity to ionizing radiation limits patient treatments.

Associated genes (1):
- ATM (ATM serine/threonine kinase): disease-causing germline mutation(s), PMID:20301790

Identifier: ORPHA:100
Parent terms: is a Rare developmental defect with skin/mucosae involvement; is a Genetic skin vascular disorder; is a Autosomal recessive cerebellar ataxia due to a DNA repair defect; is a Neurocutaneous syndrome with epilepsy; is a Rare syndromic intellectual disability without multiple congenital anomalies/dysmorphic syndrome; is a Rare genetic brainstem or cerebellar disorder with ophthalmic involvement as a major feature; is a Syndromic genetic disorder with strabismus; is a Polymalformative genetic syndrome with increased risk of developing cancer; is a Rare genetic premature ovarian failure; is a DNA repair defect other than combined T-cell and B-cell immunodeficiencies; is a Inherited nervous system cancer-predisposing syndrome; is a Skin vascular disease; is a Syndromic disorder with strabismus; is a Rare brainstem or cerebellar disorder with ophthalmic involvement as a major feature; is a Rare non-acquired premature ovarian failure
